# protein serine/threonine kinase activity (GO:0004674)

Organism: Caenorhabditis elegans
Source: WormEnrichr library GO Molecular Function GeneRIF Predicted zscore
Set type: genes predicted for the term from their co-expression with genes already linked to it

Genes (200):
abts-3, acy-1, aex-3, agr-1, apb-1, apl-1, apt-9, arcp-1, ark-1, B0198.3, bam-2, bug-1, C11E4.6, C29H12.6, C35E7.2, C35E7.4, cbp-1, ccb-1, cdka-1, cest-19, cfi-1, cha-1, che-12, che-3, ckr-2,
cla-1, clh-2, clip-1, cmk-1, cpna-5, csnk-1, ctbp-1, daf-19, daf-3, daf-5, ddr-2, dgk-1, dgk-5, DH11.5, din-1, dip-2, dop-5, dpy-21, dsh-1, dyc-1, dyf-2, dyn-1, egl-19, egl-2, egl-30,
ephx-1, exc-7, exp-2, F07C6.4, F10E7.9, F26F12.3, F28E10.1, F32B5.7, F33G12.6, F52G3.1, F54C8.6, F54E4.3, F54G2.1, fln-2, fmil-1, frm-3, frm-7, frm-8, gar-2, gbb-1, glr-1, glr-5, gogo-1, gpb-1, gpr-158,
grk-1, gsa-1, H11E01.3, hda-4, hif-1, hlh-30, hmr-1, ida-1, inx-1, jac-1, jip-1, jnk-1, jph-1, K05F1.6, K09F5.6, kcnl-1, kin-29, lad-2, ldb-1, let-526, lgc-39, lin-14, lin-59, M02E1.1, madd-2,
madd-4, magi-1, mapk-15, max-1, mfsd-6, mig-38, mig-39, miz-1, mpz-1, nca-2, nhl-3, nhr-1, nlr-1, nrx-1, nsy-1, olrn-1, pac-1, pde-1, pde-4, pitp-1, pkc-1, plc-1, plx-2, pqn-41, ptl-1,
ptp-1, ptp-3, ptr-5, qui-1, R04E5.8, rbf-1, rga-6, rgs-1, rgs-6, rhgf-1, rpm-1, sax-7, scd-1, set-19, shn-1, sipa-1, slo-1, sma-9, snt-4, sol-1, spc-1, sup-37, syd-1, syg-1, syg-2,
T04C9.1, T13H5.1, T28D6.4, T28D6.5, tag-180, tag-278, tol-1, tpa-1, trk-1, tyra-3, ubc-17, unc-1, unc-10, unc-103, unc-104, unc-13, unc-16, unc-18, unc-2, unc-26, unc-36, unc-41, unc-43, unc-44, unc-53,
unc-7, unc-70, unc-73, unc-79, unc-80, unc-86, unc-9, vab-1, vab-3, W03G11.4, W06H8.6, Y106G6G.2, Y39G10AR.11, Y43F8C.3, Y54G2A.26, Y64G10A.7, Y67D8C.9, Y73F8A.5, Y97E10AR.1, Y97E10C.1, zag-1, zfh-2, zfp-1, ZK287.1, zoo-1
